Organism: Homo sapiens
Source: DrugCentral

Targets (5):
- CHRM1 (cholinergic receptor muscarinic 1): pIC50 6.77; gpcr
- CHRM5 (cholinergic receptor muscarinic 5): agonist; pKi 7.1; gpcr
- CHRM2 (cholinergic receptor muscarinic 2): pIC50 6.74; gpcr
- CHRM4 (cholinergic receptor muscarinic 4): pEC50 8.24; gpcr
- CHRM3 (cholinergic receptor muscarinic 3): pIC50 7.22; gpcr

Compound: sabcomeline
